ZNF711 (ZFX family zinc finger ZNF711)
Homo sapiens, ChEA3 tissue library, retina

Content: genes co-expressed with the factor in samples of this tissue

Co-expressed genes (300):
NUDT11, ZNF738, DACH2, ZIC3, CD24, WSB1, DPY19L3, MTCYBP21, ZMAT1, SLC7A3, LUC7L3, YPEL1, DNMT3B, ZNF528, MBTD1, MTND6P21, MSL1, KIAA0408, GOLGA6L9, BNIP3P9, MAGEE2, TMEM121B, FNBP1L, ZNF154, MSANTD3-TMEFF1,
PCDH19, HNRNPA3, ZIK1, PAXBP1, ZC2HC1A, GNG2, NOVA2, VASH2, TMSB15A, VANGL2, ARK2C, SEZ6L, RP11-242D8.2, SMIM17, STMN1, SEPTIN3, WASF1, SMARCE1, CDH20, ADAMTS18, HNRNPA1, RP5-981L23.2, KLHL14, GPR173, MTMR4,
HNRNPDL, RBMX, ARGLU1, GTF2IP4, MEX3A, DCX, XPR1, SPIN3, CENPVL1, RP11-141O19.1, ATAT1, GTF2IP1, ONECUT2, H2BW2, ASXL3, H3-3A, ZNF551, DCAF7, CTD-2542C24.3, ZNF664, NCAN, TEKT1, NXF2B, CBLN2, SS18L1,
RAB11FIP1P1, GRIA2, PAFAH1B1, TMSB15B, PKIA, TEX14BP, RP11-266L9.6, HMGN2P15, CALM2, ZNF117, DDX17, TIA1, POGZ, KIF5C, NUP62CL, DRP2, HMGB3, TCP11X2, NXF4, ZCCHC18, LUC7L, PAK5, ULK2, SESTD1, ZNF781,
RP11-420K14.3, STX16-NPEPL1, SRSF6, RPAIN, RP11-57G22.1, TTC14, SLC25A36, EIF4G2, WDR48, RP11-182J1.14, NREP, RTL5, ZNF776, HNRNPA2B1, ZNF300, ZKSCAN2, OGT, ZNF22, PNISR, ZNF266, CTD-3018O17.5, CARD8, MYEF2, ZNF550, DMTF1,
SCML2P2, ZNF397, CTPS2, CNR1, TTLL9, CLK1, ZNF532, UBTD2, MLLT11, SHISA7, SRSF11, SRSF5, C14orf132, OLIG2, ZNF84, RIMKLB, RRN3P1, THOC1, PAX6, INTS6L, NALF2, CACNG4, TSTD2, ZNF627, MEAF6,
TMTC2, ZNF558, FGFBP3, ZNF833P, NASP, DDX39B, DLG3, ZNF682, RP11-420K14.2, PGM2L1, ZNF559, GABPB1, TARDBP, REEP1, SOX2, DNAAF9, SUGP2, CD200, STX7, NCBP3, RBM5, SPIN1, IPO5P1, TRA2A, RBFOX2,
PEG3, SCUBE3, RADX, C2CD5, TP53BP1, USP43, RAB2B, RNF38, KIDINS220, DYNC1I2, PBX2, MSI2, ZNF337, PTPRO, ZFP90, RBM25, DCC, LRRN3, TOX, ZSCAN9, MARCHF6, ZNF521, STMN2, TMTC4, MMD,
TCEAL7, UPF3A, DACH1, PHC1, ZNF211, MAGOH2P, MAPK8, PHF10, TMEM35A, RNPC3, C14orf39, CCNI, ARMCX4, CPSF7, TUBA1A, TMEM169, MAGEA8, RIBC2, ZNF662, HNRNPK, CELF2, MAT2A, RBM17, RP11-258C19.4, PTPRD,
SENP7, SFPQ, ZNF512, RBM41, PTMA, CCDC14, PNN, NEXMIF, MTCL2, ERV3-1, CGGBP1, RIMS3, ZCCHC12, HNRNPUL2, CASC3, RAB28P5, DTX4, CTC-325H20.7, INSM1, ZNF606, WDR82, KLHL7, ZNF417, TRIM24, CCP110,
WDR19, CNOT6, MAP3K7, TRO, GPRASP3, RP11-835E18.4, FUS, MARCKSL1, HMGCS1, NWD2, RBM4B, RP11-293D9.2, RBPJ, KIAA0753, TTC3, CUX2, TSLIG3B, UBXN7, ZIC2, MSTN, UBXN2B, ELAVL3, NAALAD2, BNIP3P15, MUM1,
AC006115.6, HNRNPH3, RP13-346H10.2, PARP6, LYSMD4, HMGCR, ZRANB2, ELAVL2, LRRTM2, LTN1, CCDC39, CECR2, CLDND1, NHLRC3, GOLGA6L4, EBF3, HNRNPH1, RBM8A, TRAPPC13P1, CTC-360J11.4, RP1-20N2.7, PAK3, MTERF2, TSPYL4, DAAM1
